Transcription factor: BHLHE23 (basic helix-loop-helix family member e23)
Species: Homo sapiens
Database: ChEA3 tissue library, hematopoietic
Content: genes co-expressed with the factor in samples of this tissue

Co-expressed genes (300):
HS3ST6, EFNA2, COL9A3, PRL, TLX1, SLC10A2, THBD, HOXB8, CHRNA6, TPPP, CACNA2D4, ADGRA2, GPR25, RXFP2, SLC1A7, PI15, PCSK4, LBX1, PRLR, NKX3-2, TNFRSF10B, PRR32, AHR, TPPP3, MAPK15,
GCGR, PLK5, KIFC2, RHBDL3, HOXB9, LGALS12, GNA15, FLNB, IL31RA, PSORS1C2, ST3GAL3, VIM, ENTPD2, DUSP8P1, CALHM3, STAB1, CCNA1, LMNA, ZNF503, FOSL2, EPS8L3, TRIB1, TRAV28, TNFRSF4, TOP1MT,
GABRD, MEF2D, PHKG1P4, IRX3, TMEM102, MYO7B, STAC3, PTGER4, CRIP1, LYZ, P4HB, CBARP, CLEC11A, TMEM176B, AGT, S100A10, SAMHD1, SUN2, KLF16, CFD, PIM3, IFFO2, CLCN7, LRFN4, MEGF6,
HCN2, OSBPL5, IGFBP2, EMP3, OGFR, BCL2L10, CALR, CHPF2, TMEM176A, MCL1, SRGN, RP11-726G23.11, HGF, ZFR, ADGRE5, CTSZ, SLC17A9, COL23A1, SLC75A1, FBRS, MFSD1, IL17RE, RP3-431A14.4, HSF1, PHLDA1,
KLF6, TSKS, TRBV8-2, CBX4, ZDHHC11B, ANXA1, CHST11, XAGE1B, MIDN, XAGE1A, AHNAK, MAN2B1, STAR, ARTN, ARHGDIA, RAB11FIP1, SLC44A1, ACADVL, ESYT2, EDN3, ATXN7L3, ARMH1, AC007325.2, MRPL33, PTK2B,
KLF13, FLT3, RP11-726G23.2, NTNG2, SDF4, WDR45B, PDE7A, EMILIN2, CHRNE, SCUBE1, HBEGF, RHOB, PER1, SPATA2L, OS9, CITED2, ZNF598, UBALD1, DLG4, H2AC25, SLC52A2, AGRN, LAMP1, KRT8P26, CENPB,
RALY, RNH1, BCL6, ZNF444P1, HMX3, TPM4, XBP1, RPS6KA4, NRROS, ZFP36L2, FLNA, RTN4R, AC255093.1, DENND3, SUMO1P1, FGFRL1, GRAMD4, MAPKAPK2, LPL, GAL3ST2, PBXIP1, PTGDS, CSRNP1, APH1A, AZU1,
LAMP5, C1QL1, CHSY1, TBC1D9B, PARP10, EIF4A1, FRAT1, PERM1, DPP7, PPAN-P2RY11, HNRNPL, POLR2LP1, CEBPA, AC004004.2, DAZAP1, LGALS1, MAF1, SNORC, ADAMTS2, PDIA3, DGKZ, SPNS2, MATN4, KLF2, MNX1,
CH507-42P11.8, EMP1, SURF4, PLEKHN1, NFIL3, SCRIB, SRRT, TRAF4, ANAPC2, TGOLN2, TLR4, PRMT2IP, IMPDH1, LTK, RASGRP2, ACAP3, PTP4A1, CSPG4, HDAC10, JUNB, MPO, GANAB, COL9A2, TSNARE1, PRR14,
ODF4, HOXB1, XXBAC-BPG116M5.17, ITM2C, APOC4-APOC2, RPL23AP42, EIF4H, IER2, MACROH2A1, GAS7, RP11-1212A22.1, FBXL19, HTR7, ABHD17A, ELF4, CTSG, HMX2, TSC22D3, NAPRT, RAB5C, RP11-958N24.1, KB-1410C5.1, LSM14B, LILRB4, DES,
TELO2, TNFSF9, RP11-776A13.2, UBQLN1, RP11-218C23.1, RP11-378I6.2, ZNF768, RAB35, OR2T7, POM121L8P, LMF2, SF1, RP11-719K4.7, FURIN, BOD1P2, USP17L12, VSTM2L, USP17L19, LCP1, RP11-47A17.2, ELL2P4, FGF10, NDRG1, CYBA, AC114812.5,
IZUMO4, ZFP36, TSC22D4, NSMF, ZC3H12A, AKT1, RTP5, ARL8A, GOLGA8N, MYADM, ARRB1, CHMP4B, HOXB6, RNASE2, OR5H2, H1-10, QSOX1, RP11-583F24.3, RPS24, ST3GAL4, DOK2, RP11-286B5.1, MS4A14, SOX8, APLN
